GO term: non-replicative DNA transposition
Species: Xenopus laevis
Database: Gene Ontology annotations
Description: Process by which a transposable element is excised from the donor site and integrated at the target site without replication of the element. Also referred to as cut-and-paste transposition.
Identifier: GO:0098038
Synonyms: cut-and-paste transposition; non-replicative transposition, DNA-mediated
Parent terms: is a DNA transposition
Aspect: biological process
Evidence codes: IEA electronic annotation

Genes annotated directly (2):
- pgbd5.L (piggyBac transposable element derived 5 L homeolog): acts upstream of or within, IEA
- pgbd5.S (piggyBac transposable element derived 5 S homeolog): acts upstream of or within, IEA
